GO term: immune system development
Species: Canis lupus familiaris
Database: Gene Ontology annotations
Description: The process whose specific outcome is the progression of an organismal system whose objective is to provide calibrated responses by an organism to a potential internal or invasive threat, over time, from its formation to the mature structure. A system is a regularly interacting or interdependent group of organs or tissues that work together to carry out a given biological process.
Identifier: GO:0002520
Parent terms: is a immune system process; is a system development; is a animal gross anatomical part developmental process
Child terms with annotated genes: somatic diversification of immune receptors (26); tolerance induction (6); hematopoietic or lymphoid organ development (20)
Aspect: biological process
Evidence codes: IBA biological aspect of ancestor; IEA electronic annotation

Genes annotated directly (1):
- GATA3 (GATA binding protein 3): involved in, IBA; IEA

Further genes annotated to more specific terms (50):
ACOD1, AICDA, AIRE, BATF, CD40LG, CITED2, CTNNBL1, CXCR5, CYREN, EPHB3, EXOSC6, FADD, FGF10, FOXE1, FOXI3, FOXJ1, FOXN1, HAND2, HAVCR2, HMCES, HMGB1, ICOS, LIG4, LRP5, LRRC17,
LTBR, MCM3AP, MLH1, MSH2, MSH3, NFKBIZ, PCID2, PDPN, PMS2, POLQ, PRKDC, PTPRC, RAG1, RAG2, REV1, SAMHD1, SANBR, SMC2, TCF21, TCF3, TNFRSF11A, TRAF3IP2, XRCC4, YY1, ZBTB46
